GO term: synaptic vesicle cycle
Species: Macaca mulatta
Database: Gene Ontology annotations
Description: A biological process in which synaptic vesicles are loaded with neurotransmitters, move to the active zone, exocytose and are then recycled via endocytosis, ultimately leading to reloading with neurotransmitters.
Identifier: GO:0099504
Parent terms: is a establishment of localization in cell; is a vesicle-mediated transport in synapse
Child terms with annotated genes: synaptic vesicle exocytosis (47); synaptic vesicle recycling (42); synaptic vesicle clustering (11); synaptic vesicle lumen acidification (13); neurotransmitter loading into synaptic vesicle (7)
Aspect: biological process
Evidence codes: IEA electronic annotation

Genes annotated directly: involved in, IEA (5):
ATG7, SYN1, SYN3, SYN2, BRSK1

Further genes annotated to more specific terms (111):
AP2A2, UNC13B, SLC18A2, SNCB, EPS15L1, DNM3, ATP6AP1, DNM2, STX19, GIT2, DOC2A, VAMP2, CDH2, CTNNB1, PIK3C3, SYT2, SV2A, DOC2B, EPHX4, AP2B1, SLC17A6, RIMS3, BSN, OPHN1, ATP6V0A1,
STXBP2, CANX, MX1, UNC13A, SNAP23, SYT9, STX1A, A0A1D5QGH4, DIAPH1, SLC32A1, DOC2G, SNAP47, SNAP29, CADPS2, ITSN2, ATP6AP2, SH3GL1, GIT1, CPLX4, RIMS2, FCHO2, SLC18A1, OTOF, CPLX3, AP3B2,
SNCG, PCLO, STXBP3, MX2, ATP6V1G1, AMPH, ATP6V0D1, SLC17A8, UNC13C, PACSIN1, AP2M1, NLGN3, BLTP1, SYT13, SH3GL2, SYT5, ATP6V1B1, CAPN2, ATP6V1H, SYNDIG1, STX2, STX1B, SLC17A5, NAPA, SNCA,
SYNJ1, SYT4, RIMS1, STX11, RPH3A, ATP6V1G2, CPLX1, BLOC1S6, SNAP25, ATP6V1B2, SLC17A7, RPH3AL, ITSN1, NLGN1, SYT8, CADPS, STON2, SYNJ2, SYT11, SNAPIN, EFR3A, AP2A1, STXBP1, ATP6V1G3, ATP6V0A4,
PRRT2, DNAJC6, SYT7, AP3M2, SYT1, ATP6V1C1, PPFIA3, RAB3A, AP3D1, ATP6V1D, DNM1
